microRNA set: response to exogenous dsRNA (GO:0043330)
Species: Mus musculus
Database: miEAA, GO Annotations indirect mature

microRNAs (43):
- mmu-miR-466q
- mmu-miR-3082-3p
- mmu-miR-466d-3p
- mmu-miR-351-5p
- mmu-miR-466n-3p
- mmu-miR-297b-3p
- mmu-miR-340-5p
- mmu-miR-3572-3p
- mmu-miR-136-5p
- mmu-miR-15a-5p
- mmu-miR-3089-5p
- mmu-miR-26a-5p
- mmu-miR-23a-3p
- mmu-miR-546
- mmu-miR-188-3p
- mmu-miR-3058-5p
- mmu-miR-3057-3p
- mmu-miR-17-5p
- mmu-miR-669f-3p
- mmu-miR-709
- mmu-miR-19b-3p
- mmu-miR-467g
- mmu-miR-363-5p
- mmu-miR-298-5p
- mmu-miR-155-5p
- mmu-miR-706
- mmu-miR-466l-3p
- mmu-miR-125b-5p
- mmu-miR-3065-5p
- mmu-miR-378a-3p
- mmu-miR-876-5p
- mmu-miR-467f
- mmu-miR-3102-3p
- mmu-miR-125a-5p
- mmu-miR-875-5p
- mmu-miR-146a-5p
- mmu-miR-466e-3p
- mmu-miR-669m-3p
- mmu-miR-1195
- mmu-miR-150-5p
- mmu-miR-5113
- mmu-miR-466a-3p
- mmu-miR-1199-5p
